PMC2443667__F1
Homo sapiens, Harmonizome dataset PFOCR Pathway Figure Associations 2023

Connections between the SAM cycle, transsulfuration pathway, and glutathione production (Pathway Figure Optical Character Recognition, )

Study: PMC2443667
Link: https://pfocr.wikipathways.org/figures/PMC2443667__F1.html
Set type: pathway

Genes (10):
AHCY BHMT CBS CTH GCLC GCLM GSS MAT2A MAT2B MTR
